# DROSPIRENONE

Organism: Homo sapiens
Source: DGIdb

Targets (4):
- AR (androgen receptor): DTC, TdgClinicalTrial
- CYP2C19 (cytochrome P450 family 2 subfamily C member 19): FDA
- NR3C2 (nuclear receptor subfamily 3 group C member 2): inhibitor; ChEMBL, GuideToPharmacology, TTD, TdgClinicalTrial
- PGR (progesterone receptor): agonist; ChEMBL, TEND, TdgClinicalTrial
